microRNA set: GO0005669 transcription factor tfiid complex
Species: Mus musculus
Database: miEAA, miRWalk GO mature

microRNAs (1):
- mmu-miR-190a-5p
